# PARKINSON DISEASE, LATE-ONSET

Organism: Homo sapiens
Source: Harmonizome dataset CTD Gene-Disease Associations
Set type: disease
Association: gene-disease associations by manual literature curation
Measurement: association by literature curation

Genes (13):
- SNCAIP (synuclein alpha interacting protein)
- TBP (TATA-box binding protein)
- FGF20 (fibroblast growth factor 20)
- PARK12 (Parkinson disease 12 (susceptibility))
- PARK10 (Parkinson disease 10 (susceptibility))
- ADH1C (alcohol dehydrogenase 1C (class I), gamma polypeptide)
- NDUFV2 (NADH:ubiquinone oxidoreductase core subunit V2)
- NR4A2 (nuclear receptor subfamily 4 group A member 2)
- DBH (dopamine beta-hydroxylase)
- UCHL1 (ubiquitin C-terminal hydrolase L1)
- DRD4 (dopamine receptor D4)
- MAPT (microtubule associated protein tau)
- PARK3 (Parkinson disease 3 (autosomal dominant, Lewy body))

Link: http://ctdbase.org/detail.go?type=disease&acc=OMIM:168600
